# CD8+ mucosal-associated invariant T cell(CD8+ MAIT), Blood

Organism: Homo sapiens
Source: CellMarker 2.0
Tissue: Blood
Condition: normal

Marker genes (10):
- CD4 (CD4 molecule): experiment (PMID 32796814)
- ZBTB16 (zinc finger and BTB domain containing 16): experiment (PMID 32796814)
- RORA (RAR related orphan receptor A): experiment (PMID 32796814)
- CD8A (CD8 subunit alpha): experiment (PMID 32796814)
- KLRB1 (killer cell lectin like receptor B1): experiment (PMID 32796814)
- RORC (RAR related orphan receptor C): experiment (PMID 32796814)
- NCR3 (natural cytotoxicity triggering receptor 3): experiment (PMID 32796814)
- CD3E (CD3 epsilon subunit of T-cell receptor complex): experiment (PMID 32796814)
- SLC4A10 (solute carrier family 4 member 10): experiment (PMID 32796814)
- CD8B (CD8 subunit beta): experiment (PMID 32796814)

Papers: Adaptive immune responses to SARS-CoV-2 infection in severe versus mild individuals. Signal transduction and targeted therapy 2020 (PMID 32796814)
